NAIP
Homo sapiens, miEAA, miRTarBase mature

microRNAs (4):
hsa-miR-1-3p, hsa-miR-221-3p, hsa-miR-34a-5p, hsa-miR-145-5p
